Gene set: PMC7115095-12974 2020 1774 MOESM10 ESM.xlsx-STEM Down A-Gene Name
Species: Homo sapiens
Database: Enrichr library Rummagene signatures
Study: PMC7115095
Set type: gene sets mined from supplementary tables of open-access papers
Resource: https://rummagene.com/

Labelled down (180):
SLC31A1, MAOA, CTNNB1, DLX1, EVI5, RRAS2, TMPO, COCH, KLHL5, PITPNA, SMYD2, TOP2A, SH3BGRL, CSNK1G3, DNTTIP2, MASP1, IRF7, ANKRD40, LIPA, TDG, ACOT9, ZBTB25, IFIT1B, NRM, DR1,
MYCLP1, GOLM1, NCKAP1, PRKCI, BECN1, EXOC5, NDC80, LMF2, DIPK1A, EFNB1, DNAJC10, UAP1, VPS52, ADAM17, XPOT, RAB11A, ANO6, LRRC49, NEDD1, DUSP22, MYCL, RHOT1, RPRD1A, UBLCP1, SLC10A3,
ABRACL, PGM1, CD83, ISG20, DRAM2, SPATS2, ACTR3, GPD2, CAPRIN1, MTA2, SPIN1, PUS10, CTSC, BMI1, LRRTM2, CDCA7, TLL2, NOL10, SLC16A1, SLC25A32, TMEM123, CACHD1, RALB, UHRF1, HPRT1,
HBP1, RCOR2, AP3S1, PLK1, VIM, ELMOD2, CDK17, HIF1A, IFI44, FAF1, CCNA2, STX12, RAP1GDS1, SPOCK1, XPNPEP1, HMGCR, RTP4, MARVELD2, BMAL1, STAM2, MALL, HGS, ATOSA, NREP, SKA2,
SPATA6, SLC22A5, CAPN2, TFRC, ZBTB14, VPS37B, ABTB2, LSM14A, CCNG2, PCDHGC3, HK1, IFIT1, SNAP23, COMMD3-BMI1, PRKAB1, USP8, EXOC6, FUT8, ARPC2, INTS14, ERAP1, CDADC1, PPP1CB, CENPA, ELAVL1,
EVL, MOXD1, DAB2, TRAPPC11, TAX1BP3, PSKH1, LRRN3, MTPAP, ZSWIM4, YTHDF3, CYFIP1, GPBP1, POGLUT3, CASP6, ALDH18A1, KBTBD2, TSPAN12, PLS3, MMD, CTNNA1, UBE2L6, EEPD1, PAK1IP1, TPM3, PITPNB,
LPAR6, ATP2A2, PPIC, CAV2, CSTF2, AZIN1, UBQLN1, TCIRG1, ALDH9A1, MINDY1, CKAP2L, MOB1A, TPD52L1, IRGM, DLX2, ASCL1, LHFPL2, RNF19A, HNRNPF, OLIG2, DPF2, NCAPH, CDKN2C, ARHGEF19, TAF5L,
MARK3, PROS1, PHF6, RANBP6, CMTM6
